Organism: Homo sapiens
Source: Harmonizome dataset GDSC Cell Line Gene Expression Profiles
Set type: cell line
Association: gene-cell line associations by differential expression of gene across cell lines
Measurement: gene expression by microarray

High expression (106):
UGT1A10, C4BPA, CRTAC1, FGD6, C4BPB, ANGPTL7, AVPR2, MAP1LC3C, CLEC4E, RASGRF1, NDUFAF1, ADCY3, IDO1, CXCL6, MAP4K3, GCLM, SAA1, SNX2, SLCO2B1, CLDN16, FMOD, SULT1A2, NT5C2, ADD3, GSR,
DNAJC7, ARMC9, PISD, GPR176, ZFAND6, TRIM37, BMAL2, TNIP3, LXN, BHMT2, GJC1, GREM1, CSF1, P2RX4, ITPR2, SULT1C2, DRAM1, C1S, CCL2, ANXA2P2, DIO3, MTHFS, LTBR, KMO, NDN,
CSF2, HSD11B1, C1GALT1C1, SST, NR3C2, SPDL1, CYTL1, MMP7, TBC1D12, CCL20, GABARAPL1, SNAP23, RARRES2, TAF9, MSL3, IQCK, MAP3K8, PIGB, CISD1, RIT1, TP53I3, SAA4, ETV6, SULT1A1, PHEX,
TBK1, HEBP1, CEP290, TWF1, PRRG1, FUT8, VCAM1, RAB29, PDZK1IP1, CCL11, CXCL1, COPZ1, TSPAN2, PADI3, MFAP1, TLR1, TUBGCP5, SLC7A7, NFKB2, MPZL1, RPS6KB1, PF4V1, TOM1L1, SLC7A2, IFNAR2,
VPS26A, KCNJ16, GNS, NOTCH2, ADAM10, SLFN12

Low expression (385):
LTB4R, SLC9A1, FCER1A, OPRK1, ZNF528, ARID1A, KISS1, ZNF324, COMP, CHAD, TNXB, NR6A1, TP53, MYH15, SERPINA10, CEL, POMC, OSBP, TTTY1, RCAN2, ZNF426, CHRNA3, HLA-DQA1, APOF, CD101,
CXCR2, UMOD, SLC2A2, PPP1R3A, SGCG, MLC1, STAB1, CABP2, MAP4K1, LUC7L2, HIC1, F11, GPR32, TDRD1, CHD5, PPP1R16B, INPPL1, ARC, TNNT3, CCDC81, PPFIA4, BPIFA1, GYPE, PCDH8, GZMH,
IGHG1, TTC22, KRT33B, PRDM9, NPPC, HLA-DOB, ANKS1B, RBFOX1, PGK2, ALOX15, SNED1, TBX21, FAM106A, LETM1, GRIN2C, ADH1A, FGFR4, SLC25A36, HBD, IGHMBP2, RGS1, MYH1, SLC6A20, GYPB, NR2F1,
PPEF2, GRK2, SUGP1, ZNF8, GATAD2A, EFCC1, WNT7A, ZPBP, PTH, CFP, MYF6, SPIB, WNT4, SRY, SUMO3, CLEC10A, MMUT, DPT, RFX1, CD247, OR2J2, KRT33A, PHKG1, SOX3, BLK,
TEX14, CAVIN3, SYT5, CSHL1, TRPC2, LRRC3, DNASE1L2, PLA2G2F, ALOX12B, E2F2, SLC25A31, NTN1, FAM120C, GAD1, LPAR2, CDKN2B, LPAL2, AZU1, CCDC57, PRO2964, MYH6, TJAP1, HCRTR1, CASP5, CALCB,
GIPR, ING1, GUCA2B, TRPV5, RBM4, CCDC102B, TFR2, ARSF, GCKR, PILRB, CLCA4, SPOCK3, BMP7, PWP2, RORB, MCF2L2, RIMBP2, GALR1, MAFB, RPL3L, POU3F4, NGFR, TSPO2, CLUL1, TRIM27,
PRKCG, LDHAL6B, VN1R1, DCXR, MYH3, PTPA, GALNT3, FAM30A, SNTG2, HBA2, TRIM24, OTOF, ING3, PODNL1, NUDT3, FOLH1B, NRXN3, CYP21A2, PFKL, TSPYL2, OR10H2, ALPP, CTLA4, GZMA, GABRP,
ZXDC, POPDC2, HSPB7, H3-4, TNPO2, NRN1, WIZ, IRX4, PPP6R2, RSAD2, CCL17, VGLL1, SNTB1, PFKFB1, ZNF562, SMG7, IFNA21, SGSM3, SLC1A6, PDZD7, DGKZ, KIR2DS2, ZNF80, CDK13, CORIN,
LOC155060, TEX12, ATG4B, VIL1, LY6G6D, LOC441204, CELA2B, MYL1, CSH1, XRCC3, NPVF, SPO11, KLC1, FOXJ1, RASGRP3, MYL7, ILKAP, H2BC11, PRMT8, NR2E3, GP1BB, HK2, RAD9A, CCL25, PCNT,
SND1, KCNC3, PCBP4, SART1, FCGR2B, BAIAP3, SPMAP2, SLC6A1, KCNV1, BRD2, FGB, ZNF587, P2RY13, LRCH4, PYY2, CELF3, SDK1, TCF7, NCDN, PRRG3, SLC17A4, INTS1, RANBP9, PNLIP, AQP5,
B3GNT3, HLA-DQB1, GNRH2, IFNA7, KALRN, GRM3, ANGEL1, FEV, GGA1, NMUR1, RNASE3, CDK10, GFI1, GRTP1, PAX7, FOXJ3, VTCN1, ADH6, NUDCD3, ELAVL2, VPS50, SH2D1A, NSUN7, LY6H, NFKBIB,
EPHB6, KIAA1661, DUSP9, LST1, BSN, KLHL9, NSUN5P1, UBOX5, CMTR1, GRIP1, OAZ1, CABP1, ALDOAP2, CYP2C8, EPHB3, GFRA4, PPP2R5C, PRRC2A, RHCE, NR4A1, LRIT1, SYNGR4, ZNF142, STRN4, PUS7,
CPSF4, IGLV6-57, PRRC2B, ACRV1, SCGN, RXRG, HSD17B1, SBF1, ZNF132, FOXN1, CAMK2A, GCDH, TEX13B, LOC399491, CXCR3, NTSR2, KIR3DL3, ZBP1, ARID3B, TRAC, NUMA1, CYP7A1, TEX11, ASMTL, TP73,
RPS19, TUBB1, ALX3, SLC6A5, HMGB1, SLC5A2, B4GALT2, KIAA0087, PRG2, SAFB2, NPPB, TRIM28, MYH4, RREB1, ISLR, FOXL1, ADAMTS8, PELP1, S100A5, PPP6C, CALY, GAPVD1, QTRT2, GYS1, POU1F1,
BTG4, HSD3B2, MRM3, KLHL21, PRDM8, DPF2, TRA, TREX2, GABRQ, SI, MAG, PSORS1C2, ADGRE3, ZFR2, REG3A, MTA1, AQP7, ZBTB43, SYK, FBP2, LAT, TAS2R7, SF1, GHSR, DVL1,
LHB, ACO2, OR1A1, TOMM70, PEX1, ZNF274, INTS5, DNAI2, ACHE, ZNF674

Gene list: LB1047-RCC
